Organism: Homo sapiens
Source: Enrichr library Jensen COMPARTMENTS
Set type: proteins located in a subcellular compartment
Resource: http://compartments.jensenlab.org/

Genes (219):
SNCA, MRPL43, MRPL58, MTRFR, MRPL55, RPS15, MRPS26, MRPL52, RPS14, RPL8, MRPL35, RPL21, RPL3L, MRPS7, RPL31, KGD4, C2orf15, RPS29, RPL14, RPL35A, MRPS5, MRPL32, RPL41, MRPS33, RPL27A,
CIMAP2, EIF2S1, RPS12, FXR2, MRPL51, RPS4Y1, NDUFA7, RPL18A, MRPL1, RPL36A, RPL28, RPL3, PPARGC1A, RPL17, RPL10A, RPL12, APOD, MRPL21, MPV17L2, MRPL12, MRPS27, DAP3, MRPL28, RPL15, RPS27L,
MTERF4, FAU, RPS25, MTG1, SERP1, MRPL41, MRPL40, MRPL13, MRPS23, MRPS15, COA1, MRPL37, RPL19, MRPL2, MRPL39, MRPL33, DNAJC21, MRPS17, MRPS35, MRPS31, MRPL27, RPL29, RSL24D1, RPS11, RPS13,
RPS6, RPS15A, APEX1, RPL23, RPS9, RPL26L1, MRPS11, RPL35, MRPL19, E7EVK2, MRPL16, MRPL45, MRPL24, MRPL53, RPS17, MRPS34, RPLP0, RPL37A, MRPS16, GADD45GIP1, HBA1, RPL10, MRPL46, METAP1, MRPL20,
CHCHD1, RPL7A, RPS4Y2, MRPL42, RPLP2, RPS28, RPL39, MRPL49, RPL9, MRPL30, RPS5, MRPS18C, REPIN1, RPL4, MRPS2, MRPS18B, MRPL48, MRPL15, MRPS14, UBA52, RPL22L1, SRP68, NCK1, EIF2AK4, NUFIP1,
MRPL34, RPS7, RPS26, RPS16, NDUA7, RPL39L, NUFIP2, RPL13A, MRPL11, MRPL14, MRPL50, RRBP1, MRPL10, PRMT3, MTG2, MRPL18, RPL18, MRPL44, RPL27, RPL37, RPS8, MRPL47, RPS3A, RACK1, RPS4X,
RPS27, MRPS12, METTL17, RPL32, RPS6KL1, ZNF622, MRPL54, RPS10, MRPL17, RPL26, RPS2, RPL36AL, RPL5, RPLP1, RPS27A, MT3, RPS18, MRPS30, RPL22, RPL30, RPL11, MRPL4, MRPS22, RPS3, EIF2AK2,
MRPL22, NSUN4, MRPS24, RPL6, RPL36, EEF2, RPSA, RPL38, NAA10, LARP4B, RPS19, MRPL57, GCN1, SF1, MRPL9, NR0B1, CANX, MRPL3, RPL24, MRPS25, MRPL38, RPS21, MRPL36, MRPS21, RPL34,
RPS24, RPS23, NSUN3, RPL13, MRPS10, MRPS28, MRPS9, MRPL23, NAA11, ABCF1, MRPS18A, RPL7, RPS20, HBA2, SURF6, RPL23A, RPL7L1, RPL10L, MRPS6

Set: Ribosome
